microRNA set: Human cytomegalovirus infection
Species: Mus musculus
Database: miEAA, KEGG mature

microRNAs (357):
mmu-let-7b-5p, mmu-let-7c-5p, mmu-let-7i-5p, mmu-miR-101a-3p, mmu-miR-103-3p, mmu-miR-105, mmu-miR-106a-5p, mmu-miR-106b-5p, mmu-miR-107-3p, mmu-miR-10a-3p, mmu-miR-10a-5p, mmu-miR-10b-5p, mmu-miR-1187, mmu-miR-1190, mmu-miR-1192, mmu-miR-1194, mmu-miR-1195, mmu-miR-1198-5p, mmu-miR-1199-5p, mmu-miR-122-5p, mmu-miR-1224-5p, mmu-miR-124-3p, mmu-miR-1258-5p, mmu-miR-125a-3p, mmu-miR-125a-5p,
mmu-miR-125b-5p, mmu-miR-1264-3p, mmu-miR-126a-3p, mmu-miR-126a-5p, mmu-miR-128-3p, mmu-miR-129-1-3p, mmu-miR-129-2-3p, mmu-miR-129-5p, mmu-miR-133a-3p, mmu-miR-134-5p, mmu-miR-135b-5p, mmu-miR-136-5p, mmu-miR-138-5p, mmu-miR-139-5p, mmu-miR-140-5p, mmu-miR-141-3p, mmu-miR-142a-3p, mmu-miR-143-3p, mmu-miR-145a-5p, mmu-miR-146a-5p, mmu-miR-146b-5p, mmu-miR-148a-3p, mmu-miR-148b-3p, mmu-miR-149-5p, mmu-miR-150-5p,
mmu-miR-151-5p, mmu-miR-152-3p, mmu-miR-155-5p, mmu-miR-15a-5p, mmu-miR-15b-5p, mmu-miR-16-5p, mmu-miR-17-3p, mmu-miR-17-5p, mmu-miR-181a-5p, mmu-miR-181b-5p, mmu-miR-181c-5p, mmu-miR-181d-5p, mmu-miR-182-5p, mmu-miR-185-5p, mmu-miR-186-5p, mmu-miR-187-3p, mmu-miR-188-3p, mmu-miR-188-5p, mmu-miR-1894-5p, mmu-miR-1896, mmu-miR-1897-5p, mmu-miR-1898, mmu-miR-1904, mmu-miR-1906, mmu-miR-1907,
mmu-miR-190a-5p, mmu-miR-1912-3p, mmu-miR-1927, mmu-miR-1933-3p, mmu-miR-1933-5p, mmu-miR-1941-3p, mmu-miR-1953, mmu-miR-195a-5p, mmu-miR-1960, mmu-miR-1968-5p, mmu-miR-1969, mmu-miR-199a-3p, mmu-miR-199b-3p, mmu-miR-19a-3p, mmu-miR-19b-3p, mmu-miR-1a-3p, mmu-miR-1b-5p, mmu-miR-200a-3p, mmu-miR-200b-3p, mmu-miR-200c-3p, mmu-miR-203-3p, mmu-miR-203-5p, mmu-miR-205-5p, mmu-miR-207, mmu-miR-208a-3p,
mmu-miR-208a-5p, mmu-miR-208b-3p, mmu-miR-20a-5p, mmu-miR-20b-5p, mmu-miR-210-3p, mmu-miR-214-3p, mmu-miR-216b-5p, mmu-miR-219a-5p, mmu-miR-21a-5p, mmu-miR-223-3p, mmu-miR-23a-3p, mmu-miR-23b-3p, mmu-miR-24-3p, mmu-miR-26a-5p, mmu-miR-26b-5p, mmu-miR-27a-3p, mmu-miR-27a-5p, mmu-miR-27b-3p, mmu-miR-290a-5p, mmu-miR-291a-3p, mmu-miR-291a-5p, mmu-miR-291b-3p, mmu-miR-291b-5p, mmu-miR-292a-5p, mmu-miR-294-3p,
mmu-miR-295-3p, mmu-miR-296-3p, mmu-miR-297a-5p, mmu-miR-297b-3p, mmu-miR-297b-5p, mmu-miR-297c-5p, mmu-miR-298-5p, mmu-miR-29a-3p, mmu-miR-29b-1-5p, mmu-miR-29b-3p, mmu-miR-29c-3p, mmu-miR-301b-3p, mmu-miR-302a-3p, mmu-miR-302b-3p, mmu-miR-302d-3p, mmu-miR-3057-3p, mmu-miR-3058-5p, mmu-miR-3059-5p, mmu-miR-3064-5p, mmu-miR-3065-5p, mmu-miR-3066-5p, mmu-miR-3068-5p, mmu-miR-3069-3p, mmu-miR-3074-1-3p, mmu-miR-3075-5p,
mmu-miR-3077-3p, mmu-miR-3079-5p, mmu-miR-3082-5p, mmu-miR-3085-3p, mmu-miR-3086-3p, mmu-miR-3087-3p, mmu-miR-3088-3p, mmu-miR-3089-5p, mmu-miR-3090-3p, mmu-miR-3093-3p, mmu-miR-3095-3p, mmu-miR-3095-5p, mmu-miR-3097-3p, mmu-miR-3098-3p, mmu-miR-30a-5p, mmu-miR-30b-5p, mmu-miR-30c-5p, mmu-miR-30d-5p, mmu-miR-30e-5p, mmu-miR-31-5p, mmu-miR-3100-3p, mmu-miR-3100-5p, mmu-miR-3102-5p, mmu-miR-3106-5p, mmu-miR-3110-5p,
mmu-miR-320-3p, mmu-miR-322-5p, mmu-miR-323-5p, mmu-miR-324-3p, mmu-miR-328-3p, mmu-miR-329-3p, mmu-miR-33-5p, mmu-miR-331-3p, mmu-miR-335-3p, mmu-miR-335-5p, mmu-miR-339-5p, mmu-miR-340-5p, mmu-miR-342-3p, mmu-miR-342-5p, mmu-miR-344-3p, mmu-miR-344d-3p, mmu-miR-344e-3p, mmu-miR-344f-3p, mmu-miR-346-5p, mmu-miR-3470a, mmu-miR-3470b, mmu-miR-3471, mmu-miR-3473a, mmu-miR-3473c, mmu-miR-3473d,
mmu-miR-3474, mmu-miR-3475-3p, mmu-miR-34a-5p, mmu-miR-34b-5p, mmu-miR-34c-5p, mmu-miR-351-5p, mmu-miR-362-3p, mmu-miR-362-5p, mmu-miR-363-5p, mmu-miR-370-3p, mmu-miR-376b-3p, mmu-miR-377-3p, mmu-miR-378a-3p, mmu-miR-380-3p, mmu-miR-381-3p, mmu-miR-384-3p, mmu-miR-384-5p, mmu-miR-3965, mmu-miR-3971, mmu-miR-409-3p, mmu-miR-410-3p, mmu-miR-410-5p, mmu-miR-425-5p, mmu-miR-431-5p, mmu-miR-433-3p,
mmu-miR-434-3p, mmu-miR-449a-5p, mmu-miR-449b, mmu-miR-449c-5p, mmu-miR-450b-3p, mmu-miR-451a, mmu-miR-453, mmu-miR-455-5p, mmu-miR-466a-3p, mmu-miR-466a-5p, mmu-miR-466b-3p, mmu-miR-466b-5p, mmu-miR-466c-3p, mmu-miR-466c-5p, mmu-miR-466d-3p, mmu-miR-466d-5p, mmu-miR-466e-3p, mmu-miR-466e-5p, mmu-miR-466f-3p, mmu-miR-466g, mmu-miR-466h-3p, mmu-miR-466h-5p, mmu-miR-466i-3p, mmu-miR-466i-5p, mmu-miR-466j,
mmu-miR-466k, mmu-miR-466l-3p, mmu-miR-466l-5p, mmu-miR-466m-3p, mmu-miR-466m-5p, mmu-miR-466n-3p, mmu-miR-466n-5p, mmu-miR-466o-3p, mmu-miR-466o-5p, mmu-miR-466p-3p, mmu-miR-466p-5p, mmu-miR-466q, mmu-miR-467a-5p, mmu-miR-467f, mmu-miR-467g, mmu-miR-468-3p, mmu-miR-486a-5p, mmu-miR-486b-5p, mmu-miR-491-5p, mmu-miR-493-3p, mmu-miR-494-3p, mmu-miR-495-3p, mmu-miR-497a-5p, mmu-miR-499-5p, mmu-miR-503-5p,
mmu-miR-504-5p, mmu-miR-509-5p, mmu-miR-5101, mmu-miR-511-3p, mmu-miR-511-5p, mmu-miR-5113, mmu-miR-5114, mmu-miR-5119, mmu-miR-5124a, mmu-miR-5125, mmu-miR-5127, mmu-miR-5133, mmu-miR-5135, mmu-miR-539-3p, mmu-miR-541-5p, mmu-miR-542-3p, mmu-miR-544-3p, mmu-miR-546, mmu-miR-547-3p, mmu-miR-5626-3p, mmu-miR-568, mmu-miR-582-5p, mmu-miR-590-3p, mmu-miR-590-5p, mmu-miR-615-5p,
mmu-miR-654-3p, mmu-miR-665-3p, mmu-miR-666-3p, mmu-miR-669a-3-3p, mmu-miR-669a-3p, mmu-miR-669b-5p, mmu-miR-669c-3p, mmu-miR-669e-5p, mmu-miR-669f-3p, mmu-miR-669g, mmu-miR-669m-3p, mmu-miR-669m-5p, mmu-miR-669o-3p, mmu-miR-672-3p, mmu-miR-673-3p, mmu-miR-673-5p, mmu-miR-674-5p, mmu-miR-677-5p, mmu-miR-679-5p, mmu-miR-680, mmu-miR-683, mmu-miR-686, mmu-miR-690, mmu-miR-692, mmu-miR-693-5p,
mmu-miR-694, mmu-miR-6998-3p, mmu-miR-7018-5p, mmu-miR-7025-5p, mmu-miR-703, mmu-miR-706, mmu-miR-709, mmu-miR-712-5p, mmu-miR-717, mmu-miR-7220-5p, mmu-miR-741-3p, mmu-miR-758-3p, mmu-miR-759, mmu-miR-761, mmu-miR-7a-1-3p, mmu-miR-7a-2-3p, mmu-miR-7a-5p, mmu-miR-7b-5p, mmu-miR-804, mmu-miR-873a-5p, mmu-miR-875-3p, mmu-miR-876-5p, mmu-miR-878-5p, mmu-miR-882, mmu-miR-883a-3p,
mmu-miR-883a-5p, mmu-miR-883b-3p, mmu-miR-9-5p, mmu-miR-92a-2-5p, mmu-miR-93-5p, mmu-miR-98-5p, mmu-miR-99b-5p
